microRNA set: translation elongation factor activity (GO:0003746)
Species: Mus musculus
Database: miEAA, GO Annotations indirect mature

microRNAs (17):
mmu-miR-669f-3p, mmu-miR-467g, mmu-miR-204-5p, mmu-miR-149-5p, mmu-miR-434-3p, mmu-miR-466e-3p, mmu-miR-211-5p, mmu-miR-124-3p, mmu-miR-465a-3p, mmu-miR-466n-3p, mmu-miR-466a-3p, mmu-miR-297b-3p, mmu-miR-669m-3p, mmu-miR-465b-3p, mmu-miR-343, mmu-miR-465c-3p, mmu-miR-466d-3p
